Organism: Mus musculus
Source: Enrichr library MGI Mammalian Phenotype Level 4 2024
Set type: genes associated with a phenotype
Resource: http://www.informatics.jax.org/

Genes (43):
Sos1, Foxn3, Anxa1, Hectd1, Apaf1, Dlx5, Alkbh1, Nog, Dlx6, Lrp6, Zfand5, Shh, Ptch1, Gli2, Fgfr2, Foxc1, Ltbp3, Efnb1, Fbln1, Tcof1, Satb2, Nedd4, Msx2, Arl6, Braf,
Msx1, Asap1, Tiparp, Wnt9a, Gsc, Hras, Mn1, Disp1, Atf4, Alx4, Sp3, Arid5b, Mks1, Pdgfra, Sp8, Six1, Sgpl1, Pex2

Set: Abnormal Frontal Bone Morphology MP:0000107
